Structure: muscle cell of abdominal 2 ventral longitudinal muscle 3
Species: Drosophila melanogaster
Database: Alliance of Genome Resources curated wild-type expression
Description: Any muscle cell (FBbt:00005074) that is part of some abdominal 2 ventral longitudinal muscle 3 (FBbt:00058531).
Identifier: FBbt:00000714
Synonyms: A2 VL3 cell
Parent terms: is a muscle cell of A1-7 ventral longitudinal muscle 3; is a abdominal 2 ventral longitudinal muscle cell; part of abdominal 2 ventral longitudinal muscle 3

Genes expressed here (1):
- NetB (Netrin-B): (embryonic stage 14, RNA in situ) PMID:8780645
